Organism: Drosophila melanogaster
Source: Alliance of Genome Resources disease annotations
Evidence codes: IEA electronic annotation

Associated genes (11):
- Loxl2 (Lysyl oxidase-like 2): marker via orthology, IEA based on LOXL1 (Hsa) | implicated via orthology, IEA based on LOXL1 (Hsa); IEA based on LOXL1 (Hsa), Loxl1 (Mmu)
- GstT1 (Glutathione S transferase T1): implicated via orthology, IEA based on GSTT1 (Hsa) | marker via orthology, IEA based on GSTT1 (Hsa)
- GstT4 (Glutathione S transferase T4): marker via orthology, IEA based on GSTT1 (Hsa) | implicated via orthology, IEA based on GSTT1 (Hsa)
- sax (saxophone): implicated via orthology, IEA based on ACVR1 (Hsa)
- GstT2 (Glutathione S transferase T2): implicated via orthology, IEA based on GSTT1 (Hsa) | marker via orthology, IEA based on GSTT1 (Hsa)
- Sod2 (Superoxide dismutase 2 (Mn)): marker via orthology, IEA based on SOD2 (Hsa)
- GstT3 (Glutathione S transferase T3): implicated via orthology, IEA based on GSTT1 (Hsa) | marker via orthology, IEA based on GSTT1 (Hsa)
- Tehao (tehao): implicated via orthology, IEA based on TLR4 (Hsa)
- mv (mauve): implicated via orthology, IEA based on Lyst (Mmu)
- Tl (Toll): implicated via orthology, IEA based on TLR4 (Hsa)
- key (kenny): implicated via orthology, IEA based on OPTN (Hsa)

Disease: exfoliation syndrome
A phacogenic glaucoma that is characterized by open-angle glaucoma related to deposition of extracellular fibrillar material in anterior segment structures, which blocks aqueous fluid outflow, raises intraocular pressure, and leads to eventual optic nerve atrophy and visual field loss. Exfoliation syndrome has symptom progressive decreased vision, especially peripheral vision. Exfoliation syndrome is caused by age-related deposition of fibrillar material in anterior segment structures.
Identifier: DOID:13641
Synonyms: exfoliation glaucoma; exfoliation syndromes; Exfoliative Syndrome; exfoliative syndromes; Glaucoma Capsulare; LOXL1-RELATED CONDITION
Parent terms: is a phacogenic glaucoma; is a syndrome; is a iris disease
